Organism: Homo sapiens
Source: Human Phenotype Ontology gene annotations

Genes with this phenotype in their diseases (17):
- AEBP1 (AE binding protein 1): Ehlers-Danlos syndrome, classic-like, 2 (OMIM:618000, 1/1)
- ALDH18A1 (aldehyde dehydrogenase 18 family member A1): Autosomal dominant spastic paraplegia type 9A (ORPHA:447753, occasional)
- ANXA11 (annexin A11): inclusion body myopathy and brain white matter abnormalities (OMIM:619733, 9/11)
- BNC2 (basonuclin zinc finger protein 2): Posterior urethral valve (ORPHA:93110, occasional)
- HGD (homogentisate 1,2-dioxygenase): alkaptonuria (OMIM:203500, 33/35)
- HLA-B (major histocompatibility complex, class I, B): Reactive arthritis (ORPHA:29207, frequent)
- HTRA1 (HtrA serine peptidase 1): cerebral arteriopathy, autosomal recessive, with subcortical infarcts and leukoencephalopathy 2 (OMIM:600142)
- MEFV (MEFV innate immunity regulator, pyrin): Familial Mediterranean fever (ORPHA:342, occasional)
- MNX1 (motor neuron and pancreas homeobox 1): Currarino syndrome (ORPHA:1552, frequent)
- NAB2 (NGFI-A binding protein 2): Solitary fibrous tumor (ORPHA:2126, very rare)
- NGF (nerve growth factor): hereditary sensory and autonomic neuropathy type 5 (OMIM:608654, 1/3)
- PTCRA (pre T cell antigen receptor alpha): immunodeficiency 126, susceptibility to (OMIM:620931, 1/1)
- SPAST (spastin): hereditary spastic paraplegia 4 (OMIM:182601)
- STAT6 (signal transducer and activator of transcription 6): Solitary fibrous tumor (ORPHA:2126, very rare)
- TBX6 (T-box transcription factor 6): spondylocostal dysostosis 5 (OMIM:122600)
- WASHC5 (WASH complex subunit 5): hereditary spastic paraplegia 8 (OMIM:603563, 4/10)
- WRN (WRN RecQ like helicase): Werner syndrome (OMIM:277700, 1/1)

Phenotype: Low back pain
An unpleasant sensation characterized by physical discomfort (such as pricking, throbbing, or aching) localized to the lower back.
Identifier: HP:0003419
Synonyms: Lower back pain; Lumbago
Parent terms: is a Back pain
